Organism: Homo sapiens
Source: Enrichr library Rare Diseases AutoRIF ARCHS4 Predictions
Set type: genes associated with a disease
Resource: https://amp.pharm.mssm.edu/geneshot/

Genes (200):
AC004980.7 AC006014.8 ACP4 AJM1 AMH ANKS3 ANTKMT APC2 ARHGAP39 ARHGDIA ASB6 ATN1 B3GALT4 BEST1 BRICD5 C11orf91 C20orf144 C20orf204 C8orf82 CA15P1 CACNB3 CACTIN CARD14 CBFA2T2 CCDC24
CCDC57 CCDC78 CDT1 CFAP410 CGB7 CHD7 CHRNB2 CIAO3 CICP16 CIMAP1A CIMAP1B CLBA1 COX20 CPSF4 CPT1C CSNK1D CSRNP2 CTB-60B18.10 CTD-2318O12.1 CTD-2521M24.13 CTU2 DENND2B DLEC1 DMPK DMWD
DNAAF8 DNAH17 DNASE1L2 DPYSL5 DRC9 DUS1L DVL2 E4F1 EME2 ENOSF1 EPN1 ERICH3 FAM131A FBXL9P FJX1 FOXD4L1 FOXD4L3 FOXD4L4 FOXM1 FREY1 FRMD7 FSCN2 FZR1 GDF11 GGA3
GGCX GLI4 GLIS2 GPR179 GRIN3B GSTT1 HAGHL HCFC1R1 HNRNPA3P4 HSD17B1P1 IFFO1 IGHVII-30-43 IPO9 JMJD8 KAZALD1 KBTBD4 KCTD13 KLB KRABD2 KRT8P29 LAMTOR5P1 LENEP LRFN4 LRRC24 LRWD1
LZTR1 MAMDC4 MAP3K12 MAPK15 MC1R MCCD1 MCRIP2 MED16 METRN MFSD12 MLST8 MORN1 MPI MRNIP MROH1 MSH4 MSLNL MZF1 NANOS1 NKPD1 NTN3 OR6L2P P2RX2 P2RY11 PAQR4
PEX39 PHACTR1 PLXNA3 PRICKLE3 PRR25 PRSS53 PTGER1 PTOV1 QRFP RAB11FIP3 RAB26 RCE1 RECQL4 RGS12 RILPL1 RNF224 RNF225 RP11-1109M24.7 RP11-22B23.2 RP11-231P20.2 RP11-551L14.7 RP3-369A17.6 RP5-935K16.2 RRP7A RTEL1-TNFRSF6B
RXFP4 SACK1E SARM1 SFXN2 SH3PXD2A SLC27A1 SLC33A2 SLC34A3 SLC35B2 SLC45A2 SLC46A1 SLC9A5 SLFNL1 SLIT2 SMO SOX12 SPATA2L SPHK2 SPIRE2 SPSB2 SRGAP3 ST13P13 ST3GAL2 STK36 TAS1R3
TBL3 TIGD5 TMC5 TMEM120B TMEM184A TMPRSS9 TONSL TRIM41 TRNAU1AP TSC2 TSPAN31 WDR90 WDR97 WFIKKN1 ZACN ZBTB12 ZDHHC11 ZNF213 ZNF276 ZNF324 ZNF446 ZNF629 ZNF79 ZNF814 ZSWIM4

Gene list: MORM syndrome
